GO term: sperm entry
Species: Caenorhabditis elegans
Database: Gene Ontology annotations
Description: An endocytosis process that results in penetration of the egg shell through the micropyle (a specialized anterior opening in the vitelline envelope) and entry of the entire sperm, including the surrounding plasma membrane and the sperm tail, into the egg cytoplasm. This step in fertilization is seen in Drosophila, where a plasma membrane fusion event between the sperm and the egg does not occur.
Identifier: GO:0035037
Parent terms: is a endocytosis; part of single fertilization
Aspect: biological process
Evidence codes: IMP mutant phenotype

Genes annotated directly (1):
- spe-38 (uncharacterized protein): involved in, IMP PMID:15930110
